Organism: Escherichia coli K-12
Source: Gene Ontology annotations
Aspect: molecular function
Evidence codes: IDA direct assay; IEA electronic annotation

Genes annotated directly (1):
- ycjM: enables, IDA PMID:28754708; IDA PMID:29684280; IEA

GO term: glucosylglycerate phosphorylase activity
Catalysis of the reaction: (2R)-2-O-(alpha-D-glucopyranosyl)-glycerate + phosphate = (R)-glycerate + alpha-D-glucose 1-phosphate.
Identifier: GO:0110068
Parent terms: is a 1,4-alpha-oligoglucan phosphorylase activity
